Organism: Schizosaccharomyces pombe
Source: PomBase single-locus phenotype annotations

Genes whose perturbation gives this phenotype (1):
- plr1 (pyridoxal reductase Plr1): plr1delta (deletion, Enzyme assay data) PMID:15047724

Phenotype: decreased pyridoxine:NADP 4-dehydrogenase activity
A molecular function phenotype in which the observed rate of pyridoxine:NADP 4-dehydrogenase activity is decreased.
Identifier: FYPO:0004146
Synonyms: reduced pyridoxine:NADP 4-dehydrogenase activity
Parent terms: is a decreased catalytic activity; is a abnormal pyridoxine:NADP 4-dehydrogenase activity
